Organism: Macaca mulatta
Source: Gene Ontology annotations
Aspect: molecular function
Evidence codes: IBA biological aspect of ancestor; IEA electronic annotation; ISS sequence or structural similarity

Genes annotated directly (4):
- P3H4 (prolyl 3-hydroxylase family member 4 (inactive)): contributes to, IBA
- CRTAP (cartilage associated protein): contributes to, IBA
- ADGRG1 (adhesion G protein-coupled receptor G1): enables, IEA; ISS
- DDR2 (discoidin domain receptor tyrosine kinase 2): enables, IEA; IBA

Genes annotated directly: enables, IEA (38):
- RELL2 (RELT like 2)
- VWF (von Willebrand factor)
- PDGFA (platelet derived growth factor subunit A)
- MMP12 (matrix metallopeptidase 12)
- SMAD7 (SMAD family member 7)
- ADAM9 (ADAM metallopeptidase domain 9)
- NID2 (nidogen 2)
- LACRT (lacritin)
- LOX (lysyl oxidase)
- ITGA11 (integrin subunit alpha 11)
- ACHE (acetylcholinesterase)
- ANTXR1 (ANTXR cell adhesion molecule 1)
- COCH (cochlin)
- HSD17B12 (hydroxysteroid 17-beta dehydrogenase 12)
- USH2A (usherin)
- COL6A2
- SMAD3 (SMAD family member 3)
- PDGFB (platelet derived growth factor subunit B)
- CCBE1
- COL6A1
- MRC2 (mannose receptor C-type 2)
- CTSL (cathepsin L)
- TGFBI (transforming growth factor beta induced)
- MMP13 (matrix metallopeptidase 13)
- SPARC (secreted protein acidic and cysteine rich)
- NID1 (nidogen 1)
- TMEM131 (transmembrane protein 131)
- PAK1 (p21 (RAC1) activated kinase 1)
- PODN (podocan)
- ITGA2 (integrin subunit alpha 2)
- LRRC15 (leucine rich repeat containing 15)
- CTSS (cathepsin S)
- CTSB (cathepsin B)
- C1QTNF1 (C1q and TNF related 1)
- COMP (cartilage oligomeric matrix protein)
- CHADL (chondroadherin like)
- TNXB (tenascin XB)
- SERPINH1 (serpin family H member 1)

Genes annotated directly: enables, IBA; IEA (4):
DDR1, LUM, PCOLCE, PCOLCE2

Further genes annotated to more specific terms (5):
ECM2, ITGB1, ITGA1, THBS1, ITGA10

GO term: collagen binding
Binding to collagen, a group of fibrous proteins of very high tensile strength that form the main component of connective tissue in animals. Collagen is highly enriched in glycine (some regions are 33% glycine) and proline, occurring predominantly as 3-hydroxyproline (about 20%).
Identifier: GO:0005518
Parent terms: is a protein-containing complex binding
Child terms with annotated genes: collagen V binding (2); collagen binding involved in cell-matrix adhesion (5)
